Organism: Mus musculus
Source: Alliance of Genome Resources disease annotations
Evidence codes: IEA electronic annotation

Associated genes (1):
- Ifngr1 (interferon gamma receptor 1): implicated via orthology, IEA based on IFNGR1 (Hsa)

Disease: immunodeficiency 27A
A primary immunodeficiency disease characterized by high circulating levels of IFNG, failure of cellular responses to IFNG, and early and often fatal mycobacterial infections that has material basis in homozygous or compound heterozygous mutation in the IFNGR1 gene on chromosome 6q23.3.
Identifier: DOID:0111955
Synonyms: autosomal recessive mendelian susceptibility to mycobacterial diseases due to partial IFNgammaR1 deficiency; autosomal recessive mendelian susceptibility to mycobacterial diseases due to partial interferon gamma receptor 1 deficiency; autosomal recessive MSMD due to partial IFNgammaR1 deficiency; autosomal recessive MSMD due to partial interferon gamma receptor 1 deficiency; IFNGR1 DEFICIENCY, AUTOSOMAL RECESSIVE; IMD27A
Parent terms: is a autosomal recessive disease; is a primary immunodeficiency disease; is a Nontuberculous Mycobacterium Infections
